Organism: Saccharomyces cerevisiae S288C
Source: Saccharomyces Genome Database phenotype annotations

Genes whose perturbation gives this phenotype (1):
- CDC34 (SCF E2 ubiquitin-protein ligase catalytic subunit CDC34): overexpression, classical genetics PMID:11901211

Phenotype: metal resistance: normal (zinc dichloride)
Parent terms: is a metal resistance: normal
